# sperm individualization

Organism: Drosophila melanogaster
Source: Gene Ontology annotations
Aspect: biological process
Evidence codes: IBA biological aspect of ancestor; IDA direct assay; IEA electronic annotation; IEP expression pattern; IGI genetic interaction; IMP mutant phenotype

The resolution of the male germline syncytium or cyst into individual gametes by packaging each spermatid into its own plasma membrane.

Genes annotated directly (61):
- Ack (Activated Cdc42 kinase): involved in, IMP PMID:22615583
- Act5C (Actin 5C): involved in, IEP PMID:12642486
- aux (auxilin): involved in, IMP PMID:21343365
- blanks (blanks): involved in, IMP PMID:21912621
- Bug22 (Basal body up regulated gene 22): involved in, IMP PMID:24414207; IBA
- Cds (CDP-diacylglycerol synthase): involved in, IMP PMID:26791243
- CG17118 (uncharacterized protein): involved in, IBA
- Chc (Clathrin heavy chain): involved in, IMP PMID:9550716
- cmb (combover): involved in, IMP PMID:31391193
- ctp (cut up): involved in, IMP PMID:15829565
- Cul3 (Cullin 3): involved in, IMP PMID:17880263
- Cyt-c-d (Cytochrome c distal): involved in, IMP PMID:12737804; IMP PMID:16362035
- Dark (Death-associated APAF1-related killer): involved in, IMP PMID:14737191; IMP PMID:16362035
- didum (dilute class unconventional myosin): involved in, IMP PMID:16126191
- dj (don juan): involved in, IEP PMID:9788872
- Dredd (Death related ced-3/Nedd2-like caspase): involved in, IMP PMID:14737191
- Dronc (Death regulator Nedd2-like caspase): involved in, IMP PMID:14737191; IMP PMID:16362035
- Duba (Deubiquitinating enzyme A): involved in, IMP PMID:27518434
- EcR (Ecdysone receptor): involved in, IMP PMID:9550716
- eIF2A (eukaryotic translation initiation factor 2A): acts upstream of, IMP PMID:34278643
- eIF3m (eukaryotic translation initiation factor 3 subunit m): involved in, IMP PMID:23913920
- EndoG (Endonuclease G): involved in, IMP PMID:28318978
- Fadd (Fas-associated death domain): involved in, IMP PMID:14737191
- fan (farinelli): involved in, IMP PMID:20943709
- gdrd (goddard): involved in, IMP PMID:33712569
- gish (gilgamesh): involved in, IDA PMID:19269340
- gudu (gudu): involved in, IMP PMID:24055424
- HBS1 (HBS1): involved in, IGI with pelo PMID:30824860
- heph (hephaestus): involved in, IMP PMID:20616016
- hmw (hemingway): involved in, IMP PMID:24554765
- jar (jaguar): involved in, IMP PMID:10588662; IGI with shi PMID:12432073; IMP PMID:16126191; IMP PMID:16571671
- klhl10 (kelch like family member 10): involved in, IMP PMID:17880263
- Lasp (lasp): involved in, IMP PMID:18655828
- Lkb1 (Lkb1 kinase): involved in, IMP PMID:28767695
- Mer (Merlin): involved in, IMP PMID:18186933
- mlt (mulet): involved in, IMP PMID:22885996; IMP PMID:23121292; IMP PMID:9550716
- nes (nessy): involved in, IGI with oys PMID:19864461
- Npc1a (Niemann-Pick type C-1a): involved in, IMP PMID:21215267
- nsr (novel spermatogenesis regulator): involved in, IMP PMID:21203494
- ntc (nutcracker): involved in, IMP PMID:20392747; IMP PMID:21529711
- orb2 (orb2): involved in, IMP PMID:23209437
- Osbp (Oxysterol binding protein): involved in, IMP PMID:20943709
- oys (oysgedart): involved in, IGI with nes PMID:19864461
- Past1 (Putative Achaete Scute Target 1): involved in, IMP PMID:19174465
- pelo (pelota): involved in, IGI with HBS1 PMID:30824860
- Pen (Pendulin): involved in, IMP PMID:12019231
- peo (pendolino): involved in, IMP PMID:9550716
- Pif1A (PFTAIRE-interacting factor 1A): involved in, IMP PMID:30741974; IMP PMID:35328431
- poe (purity of essence): involved in, IMP PMID:12737804; IMP PMID:9550716
- PolG1 (DNA polymerase gamma subunit 1): involved in, IMP PMID:28318978
- porin (porin): involved in, IMP PMID:20949033
- Prosalpha6T (Proteasome alpha6 subunit, Testis-specific): involved in, IMP PMID:17728345
- Rsph3 (Radial spoke head protein 3): involved in, IMP PMID:31391193
- scat (scattered): involved in, IMP PMID:9550716
- ScsbetaA (Succinyl-coenzyme A synthetase beta subunit, ADP-forming): involved in, IMP PMID:27052834
- shi (shibire): involved in, IGI with jar PMID:12432073; IMP PMID:15829565
- soti (scotti): involved in, IMP PMID:18434411; IMP PMID:20643358; IEA
- sw (short wing): involved in, IMP PMID:15829565
- Taz (Tafazzin): involved in, IMP PMID:19164547
- TTLL3B (Tubulin tyrosine ligase-like 3B): involved in, IMP PMID:19524510
- yuri (yuri gagarin): involved in, IMP PMID:18477609

Identifier: GO:0007291
Parent terms: is a developmental process involved in reproduction; is a cellularization; part of spermatid development
